RIOK1 (Homo sapiens): relations recorded in curated interaction databases

RIOK1 interacts with AATF (BioGRID) [PMID 21081503]; ABCF1 (BioGRID) [PMID 21081503]; ABT1 (BioGRID) [PMID 21081503]; ACAA2 (BioGRID) [PMID 21081503]; ACLY (BioGRID) [PMID 21081503]; ACP1 (IntAct/BioGRID) [PMID 32707033]; ACTB (BioGRID) [PMID 21081503]; ACTG1 (BioGRID) [PMID 21081503]; ACTR1A (BioGRID) [PMID 21081503]; ACTR1B (BioGRID) [PMID 21081503]; AGBL4 (BioGRID) [PMID 36674791]; AGO2 (BioGRID) [PMID 21081503]; AIMP1 (BioGRID) [PMID 21081503]; AKR7L (BioGRID) [PMID 33961781]; AP1M1 (BioGRID) [PMID 21081503]; AP2M1 (BioGRID) [PMID 21081503]; APEX1 (BIND) [PMID 15674341]; APP (BioGRID) [PMID 21832049]; ARCN1 (BioGRID) [PMID 21081503]; ASF1B (BioGRID) [PMID 21081503]; ATF2 (BIND) [PMID 15546613]; ATP5F1A (BioGRID) [PMID 21081503]; AURKA (BioGRID) [PMID 21081503]; BAG1 (BioGRID) [PMID 21081503]; BAP1 (BioGRID) [PMID 35446349].
RIOK1 interacts with BCAR1 (BioGRID) [PMID 33001583]; BRIX1 (BioGRID) [PMID 21081503]; BUB3 (BioGRID) [PMID 21081503]; BYSL (BioGRID) [PMID 21081503]; C1QBP (BioGRID) [PMID 21081503]; C1orf115 (BioGRID) [PMID 33961781]; C1orf35 (BioGRID) [PMID 21081503]; CAD (BioGRID) [PMID 21081503]; CAND1 (BioGRID) [PMID 21081503]; CBR1 (BioGRID) [PMID 21081503]; CBR3 (BioGRID) [PMID 21081503]; CCDC86 (BioGRID) [PMID 21081503]; CCT2 (BioGRID) [PMID 21081503]; CCT3 (BioGRID) [PMID 21081503]; CCT4 (BioGRID) [PMID 21081503]; CCT7 (BioGRID) [PMID 21081503]; CCT8 (BioGRID) [PMID 21081503]; CDC5L (BioGRID) [PMID 21081503]; CDC73 (BioGRID) [PMID 21081503]; CDK7 (BioGRID) [PMID 36042349]; CEP135 (IntAct) [PMID 35709258]; CFDP1 (BioGRID) [PMID 35271311]; CHD3 (BioGRID) [PMID 21081503]; CHTOP (BioGRID) [PMID 33961781]; CIC (BioGRID) [PMID 29844126].
RIOK1 interacts with CIRBP (IntAct/BioGRID) [PMID 28514442, 33961781]; CLNS1A (IntAct/BioGRID) [PMID 21081503, 32707033, 35271311]; CLTC (BioGRID) [PMID 21081503]; CMTR1 (BioGRID) [PMID 21081503]; COIL (BioGRID) [PMID 34079125]; COPRS (IntAct/BioGRID) [PMID 32707033, 33961781]; CPS1 (BioGRID) [PMID 21081503]; CPSF7 (BioGRID) [PMID 21081503]; CRBN (BioGRID) [PMID 26990986]; CSDE1 (BioGRID) [PMID 21081503]; CSE1L (BioGRID) [PMID 21081503]; CSNK2A1 (BioGRID) [PMID 29384474, 35271311]; CSNK2B (BioGRID) [PMID 35271311]; CTBP1 (IntAct) [PMID 31041561]; CTNNB1 (BIND) [PMID 15735679]; DAP3 (BioGRID) [PMID 21081503]; DARS1 (BioGRID) [PMID 21081503]; DCAF13 (BioGRID) [PMID 29499938]; DDX1 (BioGRID) [PMID 21081503]; DDX17 (BioGRID) [PMID 21081503]; DDX21 (BioGRID) [PMID 21081503]; DDX27 (BioGRID) [PMID 21081503]; DDX28 (BioGRID) [PMID 21081503]; DDX31 (BioGRID) [PMID 35271311]; DDX3X (BioGRID) [PMID 21081503].
RIOK1 interacts with DDX3Y (BioGRID) [PMID 21081503]; DDX49 (BioGRID) [PMID 21081503]; DDX5 (BIND/BioGRID) [PMID 15660129, 21081503]; DDX50 (BioGRID) [PMID 21081503]; DDX54 (BioGRID) [PMID 21081503]; DDX55 (BioGRID) [PMID 21081503]; DDX56 (BioGRID) [PMID 21081503]; DHX15 (BioGRID) [PMID 21081503]; DHX30 (BioGRID) [PMID 21081503]; DHX36 (BioGRID) [PMID 21081503]; DHX57 (BioGRID) [PMID 21081503]; DHX9 (BioGRID) [PMID 21081503]; DIMT1 (BioGRID) [PMID 21081503]; DKC1 (BioGRID) [PMID 21081503]; DNAJA1 (BioGRID) [PMID 21081503]; DNAJC9 (BioGRID) [PMID 21081503]; DOK2 (IntAct/BioGRID) [PMID 31980649]; DRG1 (BioGRID) [PMID 21081503]; DYNC1H1 (BioGRID) [PMID 21081503]; DYNLT1 (BioGRID) [PMID 28718761]; E2F1 (BIND) [PMID 11799066, 11799067]; E2F4 (BIND) [PMID 11799066, 11799067, 15525513, 15782160]; EBNA1BP2 (BioGRID) [PMID 21081503]; EEF1A1 (BioGRID) [PMID 21081503]; EEIG2 (BioGRID) [PMID 21081503].
RIOK1 interacts with EFTUD2 (IntAct/BioGRID) [PMID 21081503, 27173435, 28515276]; EGFR (BioGRID) [PMID 18271526, 29384474]; EGLN3 (BioGRID) [PMID 26972000]; EIF1AD (BioGRID) [PMID 35271311]; EIF2B4 (BioGRID) [PMID 21081503]; EIF2S1 (BioGRID) [PMID 21081503]; EIF2S2 (BioGRID) [PMID 21081503]; EIF2S3 (BioGRID) [PMID 21081503]; EIF3A (BioGRID) [PMID 21081503]; EIF3E (BioGRID) [PMID 21081503]; EIF3L (BioGRID) [PMID 21081503]; EIF4A1 (BioGRID) [PMID 21081503]; EIF4A3 (BioGRID) [PMID 23084401]; ELAVL1 (BioGRID) [PMID 19322201, 29384474]; ELK4 (IntAct/BioGRID) [PMID 31980649]; EMC2 (IntAct/BioGRID) [PMID 26496610]; ENO1 (BioGRID) [PMID 21081503]; EP300 (BIND/BioGRID) [PMID 11314031, 33742100]; EPB41L3 (IntAct/BioGRID) [PMID 32707033, 33961781]; EPRS1 (BioGRID) [PMID 21081503]; ERI1 (BioGRID) [PMID 21081503]; ESF1 (BioGRID) [PMID 21081503]; ESR1 (BioGRID) [PMID 33731348]; ESRP2 (BioGRID) [PMID 21081503]; EXOSC10 (BioGRID) [PMID 21081503].
RIOK1 interacts with FAM111B (BioGRID) [PMID 21081503]; FAM177A1 (IntAct/BioGRID) [PMID 26186194, 28514442]; FAM98B (BioGRID) [PMID 21081503]; FARP1 (IntAct/BioGRID) [PMID 32707033]; FARP2 (IntAct/BioGRID) [PMID 28514442, 33961781]; FASN (BioGRID) [PMID 21081503]; FAU (BioGRID) [PMID 35271311]; FBL (IntAct/BioGRID) [PMID 26186194, 28514442, 34079125]; FBXO6 (BioGRID) [PMID 22268729, 29384474]; FBXW7 (BioGRID) [PMID 25720964, 29384474]; FLNA (BioGRID) [PMID 21081503]; FTSJ3 (BioGRID) [PMID 21081503]; FZR1 (BioGRID) [PMID 33306668]; G3BP1 (BioGRID) [PMID 21081503]; G3BP2 (BioGRID) [PMID 21081503, 35589951]; GAN (BioGRID) [PMID 26460568]; GAPDH (BioGRID) [PMID 21081503]; GAR1 (IntAct/BioGRID) [PMID 26186194, 26496610, 28514442, 33961781]; GCN1 (BioGRID) [PMID 21081503]; GNL2 (BioGRID) [PMID 21081503]; GNL3 (BioGRID) [PMID 21081503]; GRSF1 (BioGRID) [PMID 21081503]; GRWD1 (BioGRID) [PMID 21081503]; GSTM3 (BioGRID) [PMID 21081503]; GTF2I (BioGRID) [PMID 21081503].
RIOK1 interacts with GTPBP4 (BioGRID) [PMID 21081503]; H1-0 (BioGRID) [PMID 21081503]; H1-10 (BioGRID) [PMID 21081503]; H1-2 (BioGRID) [PMID 21081503]; H1-3 (BioGRID) [PMID 21081503]; H1-4 (BioGRID) [PMID 21081503]; H1-5 (BioGRID) [PMID 21081503]; H2AZ1 (BioGRID) [PMID 21081503]; H2AZ2 (BioGRID) [PMID 21081503]; H2BC10 (BioGRID) [PMID 21081503]; H2BC11 (BioGRID) [PMID 21081503]; H2BC12 (BioGRID) [PMID 21081503]; H2BC12L (BioGRID) [PMID 21081503]; H2BC13 (BioGRID) [PMID 21081503]; H2BC14 (BioGRID) [PMID 21081503]; H2BC15 (BioGRID) [PMID 21081503]; H2BC17 (BioGRID) [PMID 21081503]; H2BC18 (BioGRID) [PMID 21081503]; H2BC21 (BioGRID) [PMID 21081503]; H2BC3 (BioGRID) [PMID 21081503]; H2BC4 (BioGRID) [PMID 21081503]; H2BC5 (BioGRID) [PMID 21081503]; H2BC6 (BioGRID) [PMID 21081503]; H2BC7 (BioGRID) [PMID 21081503]; H2BC8 (BioGRID) [PMID 21081503].
RIOK1 interacts with H2BC9 (BioGRID) [PMID 21081503]; H3-3A (BioGRID) [PMID 21081503]; H3-3B (BioGRID) [PMID 21081503]; H3-4 (BioGRID) [PMID 21081503]; H3C1 (BioGRID) [PMID 21081503]; H3C10 (BioGRID) [PMID 21081503]; H3C11 (BioGRID) [PMID 21081503]; H3C12 (BioGRID) [PMID 21081503]; H3C13 (BioGRID) [PMID 21081503]; H3C14 (BioGRID) [PMID 21081503]; H3C15 (BioGRID) [PMID 21081503]; H3C2 (BioGRID) [PMID 21081503]; H3C3 (BioGRID) [PMID 21081503]; H3C4 (BioGRID) [PMID 21081503]; H3C6 (BioGRID) [PMID 21081503]; H3C7 (BioGRID) [PMID 21081503]; H3C8 (BioGRID) [PMID 21081503]; H4C1 (BIND/BioGRID) [PMID 15688035, 21081503]; H4C11 (BIND/BioGRID) [PMID 15688035, 21081503]; H4C12 (BIND/BioGRID) [PMID 15688035, 21081503]; H4C13 (BIND/BioGRID) [PMID 15688035, 21081503]; H4C14 (BIND/BioGRID) [PMID 15688035, 21081503]; H4C15 (BIND/BioGRID) [PMID 15688035, 21081503]; H4C16 (BIND/BioGRID) [PMID 15688035, 21081503]; H4C2 (BIND/BioGRID) [PMID 15688035, 21081503].
RIOK1 interacts with H4C3 (BIND/BioGRID) [PMID 15688035, 21081503]; H4C4 (BIND/BioGRID) [PMID 15688035, 21081503]; H4C5 (BIND/BioGRID) [PMID 15688035, 21081503]; H4C6 (BIND/BioGRID) [PMID 15688035, 21081503]; H4C8 (BIND/BioGRID) [PMID 15688035, 21081503]; H4C9 (BIND/BioGRID) [PMID 15688035, 21081503]; HAPSTR1 (BioGRID) [PMID 35776542]; HDAC1 (BIND/BioGRID) [PMID 15674334, 29384474]; HNF4A (BIND) [PMID 14988562]; HNRNPA0 (BioGRID) [PMID 21081503]; HNRNPA1 (BioGRID) [PMID 21081503]; HNRNPA2B1 (BioGRID) [PMID 21081503]; HNRNPA3 (BioGRID) [PMID 21081503]; HNRNPAB (BioGRID) [PMID 21081503]; HNRNPD (BioGRID) [PMID 21081503]; HNRNPDL (BioGRID) [PMID 21081503]; HNRNPF (BioGRID) [PMID 21081503]; HNRNPH1 (BioGRID) [PMID 21081503]; HNRNPH2 (BioGRID) [PMID 21081503]; HNRNPH3 (BioGRID) [PMID 21081503]; HNRNPK (BioGRID) [PMID 21081503, 29384474]; HNRNPM (BioGRID) [PMID 21081503]; HNRNPR (BioGRID) [PMID 21081503]; HNRNPU (BioGRID) [PMID 21081503]; HNRNPUL1 (BioGRID) [PMID 21081503].
RIOK1 interacts with HNRNPUL2 (BioGRID) [PMID 21081503]; HSP90AA1 (BioGRID) [PMID 21081503]; HSP90AB1 (BioGRID) [PMID 21081503]; HSPA1A (BioGRID) [PMID 21081503]; HSPA1B (BioGRID) [PMID 21081503]; HSPA1L (BioGRID) [PMID 21081503]; HSPA5 (BioGRID) [PMID 21081503]; HSPA6 (BioGRID) [PMID 21081503]; HSPA7 (BioGRID) [PMID 21081503]; HSPA9 (BioGRID) [PMID 21081503]; HSPD1 (BioGRID) [PMID 21081503]; HULC (BioGRID) [PMID 32572027]; IARS1 (BioGRID) [PMID 21081503]; IFI16 (BioGRID) [PMID 31665637]; IFIT1 (BioGRID) [PMID 21081503]; IFIT2 (BioGRID) [PMID 21081503]; IFIT3 (BioGRID) [PMID 21081503]; IFIT5 (BioGRID) [PMID 21081503]; IGF2BP1 (BioGRID) [PMID 21081503]; IGF2BP3 (BioGRID) [PMID 21081503]; ILF2 (BioGRID) [PMID 21081503]; ILF3 (BioGRID) [PMID 21081503]; IMP4 (BioGRID) [PMID 21081503]; IPO7 (BioGRID) [PMID 21081503]; IQGAP1 (BioGRID) [PMID 21081503].
RIOK1 interacts with JUN (BIND) [PMID 15546613]; KBTBD4 (BioGRID) [PMID 33417871]; KDM1A (BioGRID) [PMID 29384474]; KDM5A (BIND) [PMID 15949438]; KIF11 (BioGRID) [PMID 21081503]; KIF14 (BioGRID) [PMID 31586073]; KPNA2 (BioGRID) [PMID 21081503]; KPNB1 (BioGRID) [PMID 21081503]; KRR1 (BioGRID) [PMID 21081503]; KRT1 (BioGRID) [PMID 21081503]; LACTB (IntAct/BioGRID) [PMID 28514442]; LARS1 (BioGRID) [PMID 21081503]; LATS1 (BioGRID) [PMID 35941108]; LDHA (BioGRID) [PMID 21081503]; LDHB (BioGRID) [PMID 21081503]; LRRC47 (BioGRID) [PMID 35271311]; LRRK2 (IntAct) [PMID 31046837]; LSM2 (BioGRID) [PMID 29395067]; LSM4 (BioGRID) [PMID 33961781]; LSM6 (IntAct/BioGRID) [PMID 28514442, 33961781]; LTA4H (BioGRID) [PMID 21081503]; LUC7L (BioGRID) [PMID 21081503]; LUC7L2 (BioGRID) [PMID 21081503]; LUC7L3 (BioGRID) [PMID 21081503]; LYAR (BioGRID) [PMID 21081503].
RIOK1 interacts with MACROH2A1 (BioGRID) [PMID 21081503]; MAGOH (BioGRID) [PMID 23084401]; MARS1 (BioGRID) [PMID 21081503]; MCM3 (BioGRID) [PMID 21081503]; MCM6 (BioGRID) [PMID 21081503]; MED1 (BIND) [PMID 15989967]; MED20 (IntAct/BioGRID) [PMID 25281560]; MED21 (BIND) [PMID 15989967]; MED23 (IntAct/BioGRID) [PMID 25281560, 29384474]; MED4 (IntAct/BioGRID) [PMID 25281560]; METTL18 (BioGRID) [PMID 21081503]; MITF (BIND) [PMID 15716956]; MRPL1 (BioGRID) [PMID 21081503]; MRPL11 (BioGRID) [PMID 21081503]; MRPL19 (BioGRID) [PMID 21081503]; MRPL22 (BioGRID) [PMID 21081503]; MRPL3 (BioGRID) [PMID 21081503]; MRPL38 (BioGRID) [PMID 21081503]; MRPL54 (BioGRID) [PMID 21081503]; MRPS5 (BioGRID) [PMID 21081503]; MRPS7 (BioGRID) [PMID 21081503]; MRPS9 (BioGRID) [PMID 21081503]; MSH6 (BioGRID) [PMID 21081503]; MSI2 (BioGRID) [PMID 21081503]; MTREX (BioGRID) [PMID 21081503].
RIOK1 interacts with MUS81 (BioGRID) [PMID 21081503]; MYC (BIND) [PMID 15856024]; MYH9 (BioGRID) [PMID 21081503]; NAA40 (BioGRID) [PMID 33916271]; NAMPT (BioGRID) [PMID 21081503]; NAT10 (BioGRID) [PMID 21081503]; NCL (BioGRID) [PMID 21081503, 35271311]; NEK4 (IntAct/BioGRID) [PMID 25798074]; NGDN (BioGRID) [PMID 21081503]; NIFK (BioGRID) [PMID 21081503]; NOB1 (BioGRID) [PMID 35271311]; NONO (BioGRID) [PMID 21081503]; NOP16 (BioGRID) [PMID 21081503]; NR2C2 (BioGRID) [PMID 30463901]; NSRP1 (BioGRID) [PMID 35271311]; NSUN2 (BioGRID) [PMID 21081503]; NTAQ1 (IntAct/BioGRID) [PMID 28514442]; NTRK1 (BioGRID) [PMID 25921289]; PABPC1 (BioGRID) [PMID 21081503]; PABPC4 (BioGRID) [PMID 21081503]; PAGE4 (BioGRID) [PMID 32698014]; PAK1 (IntAct/BioGRID) [PMID 31980649]; PAN2 (BioGRID) [PMID 23398456]; PAX3 (BIND) [PMID 15688035]; PAXBP1 (BioGRID) [PMID 21081503].
RIOK1 interacts with PCBP1 (BioGRID) [PMID 21081503]; PDHA1 (BioGRID) [PMID 21081503]; PEBP1 (IntAct/BioGRID) [PMID 31980649]; PES1 (BioGRID) [PMID 21081503]; PFKP (BioGRID) [PMID 21081503]; PHAX (BioGRID) [PMID 21081503]; PHGDH (BioGRID) [PMID 21081503]; PKM (BioGRID) [PMID 21081503]; PLEKHA4 (BioGRID) [PMID 31091453]; PLPPR1 (BioGRID) [PMID 26186194]; PMAIP1 (BioGRID) [PMID 32913203]; PNO1 (BioGRID) [PMID 35271311]; POC1A (IntAct/BioGRID) [PMID 26638075]; POLD1 (BioGRID) [PMID 21081503]; POLR1C (BioGRID) [PMID 21081503]; POLR2A (BIND) [PMID 15899964]; POLR3B (BioGRID) [PMID 21081503]; POLRMT (BIND) [PMID 16079853]; POP1 (BioGRID) [PMID 21081503]; PPAN (BioGRID) [PMID 21081503]; PPP1R14A (BioGRID) [PMID 33961781]; PPP2CA (BioGRID) [PMID 21081503]; PPP2CB (BioGRID) [PMID 21081503]; PPP2R1A (BioGRID) [PMID 21081503]; PRDX1 (BioGRID) [PMID 21081503].
RIOK1 interacts with PRKDC (BioGRID) [PMID 21081503]; PRMT1 (BioGRID) [PMID 34728620]; PRMT5 (IntAct/BioGRID) [PMID 21081503, 25852190, 29384474, 32707033, 33624332, 35271311]; PRPF19 (BioGRID) [PMID 21081503]; PRPF3 (BioGRID) [PMID 21081503]; PRPF4 (BioGRID) [PMID 21081503]; PRPF6 (IntAct/BioGRID) [PMID 27173435]; PRPF8 (IntAct/BioGRID) [PMID 21081503, 27173435]; PSMC1 (BioGRID) [PMID 21081503]; PSMD3 (BioGRID) [PMID 21081503]; PTBP1 (BioGRID) [PMID 21081503]; PTCD1 (BioGRID) [PMID 21081503]; PTEN (BioGRID) [PMID 30631154]; PUM1 (BioGRID) [PMID 21081503]; PURA (BioGRID) [PMID 21081503]; PURB (BioGRID) [PMID 21081503]; QARS1 (BioGRID) [PMID 21081503]; RAB35 (BioGRID) [PMID 21081503]; RACK1 (BioGRID) [PMID 21081503, 35271311]; RAF1 (BioGRID) [PMID 36244648]; RARS1 (BioGRID) [PMID 21081503]; RASA1 (BioGRID) [PMID 21081503]; RB1 (BIND) [PMID 15716956, 15949438]; RBBP7 (BioGRID) [PMID 21081503]; RBFOX1 (IntAct/BioGRID) [PMID 28514442].
RIOK1 interacts with RBFOX2 (IntAct/BioGRID) [PMID 26186194, 28514442, 33961781]; RBL2 (BIND) [PMID 15525513, 15949438]; RBM19 (BioGRID) [PMID 21081503]; RBM26 (BioGRID) [PMID 21081503]; RBM39 (BioGRID) [PMID 21081503]; RBM4 (BioGRID) [PMID 21081503]; RBMX (BioGRID) [PMID 21081503]; RC3H1 (BioGRID) [PMID 26170170, 30209976]; RCC2 (BioGRID) [PMID 21081503]; RECQL4 (BioGRID) [PMID 29229926]; REPIN1 (BioGRID) [PMID 21081503]; REXO4 (BioGRID) [PMID 21081503]; RHOBTB1 (BIND) [PMID 15949438]; RIOK2 (BioGRID) [PMID 35831314]; RNF31 (BioGRID) [PMID 27545878]; RPL10 (BioGRID) [PMID 21081503]; RPL10A (BioGRID) [PMID 21081503]; RPL10L (BioGRID) [PMID 21081503]; RPL11 (BioGRID) [PMID 21081503]; RPL12 (BioGRID) [PMID 21081503]; RPL13 (BioGRID) [PMID 21081503]; RPL13A (BioGRID) [PMID 21081503]; RPL14 (BioGRID) [PMID 21081503]; RPL15 (IntAct/BioGRID) [PMID 28514442, 29384474]; RPL17 (BioGRID) [PMID 21081503].
RIOK1 interacts with RPL18 (BioGRID) [PMID 21081503]; RPL18A (BioGRID) [PMID 21081503]; RPL19 (BioGRID) [PMID 21081503]; RPL21 (BioGRID) [PMID 21081503]; RPL22 (BioGRID) [PMID 21081503]; RPL23 (BioGRID) [PMID 21081503]; RPL23A (BioGRID) [PMID 21081503]; RPL24 (BioGRID) [PMID 21081503]; RPL26 (BioGRID) [PMID 21081503]; RPL26L1 (BioGRID) [PMID 21081503]; RPL27A (BioGRID) [PMID 21081503]; RPL28 (BioGRID) [PMID 21081503]; RPL29 (BioGRID) [PMID 21081503]; RPL3 (BioGRID) [PMID 21081503]; RPL30 (BioGRID) [PMID 21081503]; RPL31 (BioGRID) [PMID 21081503]; RPL32 (BioGRID) [PMID 21081503]; RPL35 (BioGRID) [PMID 21081503]; RPL36 (BioGRID) [PMID 21081503]; RPL36A (BioGRID) [PMID 21081503]; RPL36AL (BioGRID) [PMID 21081503]; RPL38 (BioGRID) [PMID 21081503]; RPL4 (BioGRID) [PMID 21081503]; RPL5 (BioGRID) [PMID 21081503]; RPL6 (BioGRID) [PMID 21081503].
RIOK1 interacts with RPL7 (BioGRID) [PMID 21081503]; RPL7A (BioGRID) [PMID 21081503]; RPL7L1 (BioGRID) [PMID 21081503]; RPL8 (BioGRID) [PMID 21081503]; RPLP0 (BioGRID) [PMID 21081503]; RPLP2 (BioGRID) [PMID 21081503]; RPP30 (BioGRID) [PMID 21081503]; RPP40 (BioGRID) [PMID 21081503]; RPS10 (BioGRID) [PMID 21081503]; RPS11 (BioGRID) [PMID 21081503, 35271311]; RPS13 (BioGRID) [PMID 21081503]; RPS14 (BioGRID) [PMID 21081503]; RPS15 (BioGRID) [PMID 21081503, 35271311]; RPS15A (BioGRID) [PMID 21081503]; RPS16 (BioGRID) [PMID 21081503]; RPS17 (BioGRID) [PMID 21081503]; RPS18 (BioGRID) [PMID 21081503]; RPS19 (BioGRID) [PMID 21081503]; RPS2 (IntAct/BioGRID) [PMID 21081503, 26186194, 28514442, 33961781]; RPS20 (BioGRID) [PMID 21081503, 34079125]; RPS23 (BioGRID) [PMID 21081503]; RPS25 (BioGRID) [PMID 21081503]; RPS27A (BioGRID) [PMID 21081503]; RPS3 (BioGRID) [PMID 21081503]; RPS3A (BioGRID) [PMID 21081503].
RIOK1 interacts with RPS4X (BioGRID) [PMID 21081503]; RPS5 (BioGRID) [PMID 21081503]; RPS6 (BioGRID) [PMID 21081503]; RPS7 (BioGRID) [PMID 21081503, 35271311]; RPS8 (BioGRID) [PMID 21081503]; RPS9 (BioGRID) [PMID 21081503]; RPSA (BioGRID) [PMID 21081503]; RRP1 (BioGRID) [PMID 21081503]; RRP15 (BioGRID) [PMID 21081503]; RSL1D1 (BioGRID) [PMID 21081503]; RTCA (BioGRID) [PMID 21081503]; RTCB (BioGRID) [PMID 21081503]; RTRAF (BioGRID) [PMID 21081503]; RUVBL1 (BioGRID) [PMID 21081503]; RUVBL2 (BioGRID) [PMID 21081503]; SART3 (BioGRID) [PMID 21081503]; SDAD1 (BioGRID) [PMID 21081503]; SERBP1 (BioGRID) [PMID 21081503, 34079125]; SERF2 (BioGRID) [PMID 33961781]; SETD7 (BioGRID) [PMID 29384474]; SF3B1 (BioGRID) [PMID 21081503]; SF3B2 (BioGRID) [PMID 21081503]; SF3B3 (BioGRID) [PMID 21081503]; SF3B4 (BioGRID) [PMID 21081503]; SFPQ (BioGRID) [PMID 21081503].
RIOK1 interacts with SHMT2 (BioGRID) [PMID 21081503]; SIRT2 (BioGRID) [PMID 21081503]; SMARCA4 (BIND) [PMID 15780937]; SMARCA5 (BioGRID) [PMID 21081503]; SMC3 (BioGRID) [PMID 21081503]; SMC4 (BioGRID) [PMID 21081503]; SMU1 (IntAct/BioGRID) [PMID 27173435]; SMURF1 (BioGRID) [PMID 23184937]; SNAI1 (BioGRID) [PMID 29331416]; SNRNP200 (IntAct/BioGRID) [PMID 21081503, 27173435]; SNRNP70 (BioGRID) [PMID 21081503]; SNRPA (BioGRID) [PMID 21081503]; SNRPA1 (BioGRID) [PMID 21081503]; SNRPB (BioGRID) [PMID 21081503, 33961781, 35271311]; SNRPB2 (BioGRID) [PMID 21081503]; SNRPD2 (BioGRID) [PMID 21081503]; SNRPD3 (BioGRID) [PMID 33961781]; SNRPE (BioGRID) [PMID 21081503]; SNRPN (IntAct/BioGRID) [PMID 21081503, 28514442, 33961781]; SNURF (BioGRID) [PMID 21081503]; SNW1 (IntAct/BioGRID) [PMID 20467437, 29384474]; SP1 (BIND) [PMID 11314031, 15674334]; SP3 (BIND) [PMID 11314031]; SPTAN1 (BioGRID) [PMID 21081503]; SRP14 (BioGRID) [PMID 21081503].
RIOK1 interacts with SRSF1 (BioGRID) [PMID 21081503]; SRSF2 (BioGRID) [PMID 21081503]; SRSF3 (BioGRID) [PMID 21081503]; SRSF4 (BioGRID) [PMID 21081503]; SRSF5 (BioGRID) [PMID 21081503]; SRSF6 (BioGRID) [PMID 21081503]; SRSF7 (BioGRID) [PMID 21081503]; SRSF9 (BioGRID) [PMID 21081503]; SSB (BioGRID) [PMID 21081503]; STAU1 (BioGRID) [PMID 30948266]; STAU2 (BioGRID) [PMID 21081503]; STRAP (BioGRID) [PMID 21081503]; SUCLG2 (BioGRID) [PMID 21081503]; SUMO2 (BioGRID) [PMID 29384474]; SUPT16H (BioGRID) [PMID 21081503]; SUPT5H (IntAct/BioGRID) [PMID 32707033]; SURF6 (BioGRID) [PMID 21081503]; SYNCRIP (BioGRID) [PMID 21081503]; TAF1 (BIND) [PMID 15899964]; TAF4B (BIND) [PMID 15601843]; TBC1D10B (BioGRID) [PMID 35271311]; TCP1 (BioGRID) [PMID 21081503]; TFB1M (BioGRID) [PMID 21081503]; TFIP11 (BioGRID) [PMID 21081503]; TINAGL1 (IntAct/BioGRID) [PMID 26186194, 28514442, 33961781].
RIOK1 interacts with TIPARP (BioGRID) [PMID 35439318]; TNFAIP3 (BioGRID) [PMID 31471107]; TOE1 (BioGRID) [PMID 21081503]; TOP3B (BioGRID) [PMID 33961781]; TP53 (BIND) [PMID 15660129, 15674334, 15856012, 15989967, 16009130]; TP63 (BIND) [PMID 15856012]; TP73 (BIND) [PMID 15856012, 15893728]; TRA2B (BioGRID) [PMID 21081503]; TRIM25 (BioGRID) [PMID 21081503]; TRIM56 (BioGRID) [PMID 21081503]; TRIP13 (BioGRID) [PMID 21081503]; TUBA1A (BioGRID) [PMID 21081503]; TUBA4A (BioGRID) [PMID 21081503]; TUBB4B (BioGRID) [PMID 21081503]; TUFM (BioGRID) [PMID 21081503]; U2AF1 (BioGRID) [PMID 21081503]; UBE2A (BioGRID) [PMID 28031328]; UBE2M (BioGRID) [PMID 28581483]; UBE2O (BioGRID) [PMID 35271311, 36273042]; UBL4A (BioGRID) [PMID 23246001, 29384474]; UBQLN2 (BioGRID) [PMID 30442662]; UFL1 (BioGRID) [PMID 32807901]; UPF1 (BioGRID) [PMID 21081503]; VIRMA (BioGRID) [PMID 29507755]; WDR77 (IntAct/BioGRID) [PMID 21081503, 25852190, 28977470, 32707033, 35271311].
RIOK1 interacts with WIZ (IntAct/BioGRID) [PMID 32707033]; XPO1 (BioGRID) [PMID 26673895]; XPOT (BioGRID) [PMID 21081503]; XRN1 (BioGRID) [PMID 21081503]; YBX1 (BioGRID) [PMID 21081503]; YBX3 (BioGRID) [PMID 21081503]; YWHAB (IntAct/BioGRID/HPRD) [PMID 15324660]; ZBTB17 (BIND) [PMID 15856024, 16142238]; ZC3HAV1 (BioGRID) [PMID 21081503]; ZCCHC8 (BioGRID) [PMID 21081503]; ZGPAT (BioGRID) [PMID 21081503]; ZHX1 (BioGRID) [PMID 35271311]; ZNF330 (BioGRID) [PMID 34079125]; ZNFX1 (BioGRID) [PMID 21081503]; ZRANB1 (BioGRID) [PMID 35944360].
RIOK1 is in a complex with PRMT5 (IntAct) [PMID 14681455, 21081503, 34358446]; WDR77 (IntAct) [PMID 14681455, 21081503, 34358446].